Gene list: Amyloidosis
Species: Homo sapiens
Database: Harmonizome dataset DISEASES Text-mining Gene-Disease Association Evidence Scores 2025
Description: An acquired metabolic disease that involves abnormal deposited of amyloid proteins in organs and/or tissues. (Human Disease Ontology, DOID_9120)
Set type: disease
Association: gene-disease associations from automated text-mining of biomedical literature
Measurement: association by text-mining

Genes (1406):
TTR, APP, APOE, PSEN1, SAA1, B2M, SAA2, APCS, IAPP, SNCA, MEFV, MAPT, BACE1, SAA4, SAA2-SAA4, NPPB, PRNP, GSN, TARDBP, PSEN2, ALB, SCIN, TREM2, MYOM2, IL1B,
APOA1, ITM2B, IL6, MMEL1, IDE, CLU, CST3, AIF1, TNF, CRP, NEFL, INS, LECT2, APOA2, MME, ACE, GFAP, IL1A, HTT, CD38, LRP1, NLRP3, SORL1, AGER, ABCA7,
BDNF, PICALM, APOA4, ADAM10, SDC1, ACHE, TNNT2, BCHE, DLG4, SOD1, NCSTN, CD68, TGFB1, PXDN, PXDNL, IFNG, APH1A, LOC102723407, IL10, CDK5, SYP, GSK3B, PSENEN, TNFRSF1A, NRGN,
YWHAQ, MVK, CASP1, FUS, THY1, AKT1, TNNI3, TLR4, CD4, CCL2, NGF, CLDN5, MMP9, CASP3, C3, MYBPC3, REN, A2M, FN1, CTSB, BIN1, IL18, TYROBP, TSPO, GAPDH,
CST7, PHF1, RBFOX3, CD33, SCARB1, ACTB, TP53, BCL2, GLA, S100B, MYH7, PTPRC, SERPINA1, SERPINA3, MTOR, APOB, BACE2, TLR2, LRP2, NPPA, HSPA4, MAG, F2, CX3CR1, ABCA1,
DNAJB9, CD8A, NFKB1, AGT, PLAT, C9orf72, IGF1, ASGR1, F3, KLK3, FURIN, NOTCH3, GLS2, TMEM119, OCLN, PCSK9, CREB1, CXCL8, GLS, APOC2, FPR2, CHAT, IL4, CTSD, MYD88,
SCARB2, APLP1, VWF, EPO, MYH14, CD36, TTN, ICAM1, ECE2, PLG, ITGAM, CYCS, CHI3L1, CD19, IL17A, FGA, SNAP25, MS4A6A, IL1RN, APLP2, SIRT1, DMD, GPT, MPO, MAOB,
TMEM201, HSPG2, OSMR, CSF3, NCAM1, PIK3CG, PIK3CD, PLA2R1, PIK3CB, JUN, CD34, PRKAG2, NR3C2, MC3R, CD2AP, HP, GCG, PIK3CA, LDLR, TJP1, CSF1R, ACTC1, ALAS1, VCAM1, PPARG,
PECAM1, APBB1, DNAJB1, APOC3, GRN, DICER1, IL2, VTN, STAT3, PRTN3, CA4, PTGS2, SYN1, MYL3, ELN, PDGFRB, GDNF, RET, LAMP2, CTSS, LAMP1, P2RY12, C4A, EDN1, MMP2,
PINK1, AGO2, VSNL1, DNAH8, HMOX1, TGFBI, PTH, TOMM40, PRKN, QPCT, LMNA, GRIN2B, CCL3, INPP5D, OPA1, LTF, MFGE8, NOS3, COL4A1, CKB, CKM, TFRC, NPTX2, CCR2, RBP4,
IFNA1, CKMT1B, CKMT2, PSTPIP1, FGF2, ECE1, KNG1, CD44, MAPK3, FLNC, CYBB, CTNNB1, IGLL5, IL31RA, CSF1, MYC, EGF, HSP90AA1, HIF1A, HSP90AB1, CLEC7A, CD5, SLC1A2, CSF2, ABI3,
ATF6, MBP, INSR, PARK7, F7, SST, LGALS3, SMN1, C1QA, PLD3, GPNMB, TPM1, CASS4, ITGAX, CXCR4, PIK3C3, C4B, DYRK1A, VLDLR, PPIA, LEP, PLCG2, SMN2, MMP3, IL31,
IL1R1, CCND1, ODAM, SERPINF2, PRKACA, FYN, MB, CALM3, SNCB, CX3CL1, PRKACB, PRKACG, PVALB, RIN3, CXCL10, LCN2, NLRP12, COL4A2, PLP1, PTEN, SLC6A3, FERMT2, AR, SERPING1, LYZ,
ACYP1, SQSTM1, RHOA, PKN3, RNASEH1, TH, POMC, F9, CD163, SRC, HMGB1, CALML5, UCHL1, XBP1, ZCWPW1, ABCB1, CTRB1, IL13, LRRK2, CTRB2, SLC5A2, CALML4, XPNPEP2, GPX3, BECN1,
NFE2L2, CALML3, CALML6, CCL5, ENO2, FOLH1, ATP12A, IFNB1, ATP4A, C3AR1, TFEB, TIMP1, ADAM17, AGRN, IL33, SLC17A7, ZDHHC13, SLAMF7, APOC1, EGFR, GAP43, MAOA, SLC2A1, GPX7, SLC30A3,
IFNA2, HSPA5, GPX2, LRP8, EPHA1, GPX8, RELN, GPX6, GPX5, PMEL, BAX, LPA, MSMB, MAF, S100A12, CFTR, BAG3, APOD, CD47, MRC1, GRIA1, FOS, NTRK1, CD40, CCR5,
LALBA, RYR2, SPP1, SERPINE1, CRYAB, SELE, VCP, NLRC4, TRIM21, PPARGC1A, CXCL12, RAB5A, TXN, ATXN3, DROSHA, IFNA17, HMGCR, CTRL, APOL1, ACE2, CSTB, SORT1, MYL2, FCGR3A, SERPINC1,
TMEM106B, MAP2, KIT, GSK3A, SLC24A4, IFNA13, JAK2, DSG2, UMOD, IFNA4, HAMP, SERPINF1, SELP, CDR2, IFNA10, IFNA14, CAMK2A, NLRP1, FCGR3B, GRIN2A, IFNA8, F10, IRS1, IFNA16, IFNA21,
IFNA7, NTRK2, HSPA8, IFNA6, TLR3, IFNA5, STAT1, TLR9, PLK1, GDF15, GRID2IP, KRT14, HDAC9, CD200, CP, ATG5, OPTN, KRT5, VPS35, C1QB, SCN5A, MEOX2, CD79A, GJA1, HSPB2,
FGB, NOD2, APH1B, PHF13, IL34, CDH5, MFSD2A, CFH, CCL4, CXCL9, CD274, CNMD, SV2A, AMBP, SERPINA7, LGALS4, ERVW-1, HSPB3, XPNPEP1, AP1G1, SLC1A3, HTRA1, GRM5, SORCS1, BTK,
EIF2AK2, SYK, CASP8, CYP46A1, HSPB1, PYCARD, CASP9, XPR1, GLB1, FPR1, AXL, MFN2, CD1A, TNFRSF17, STUB1, PKP2, HSPB6, NES, SLC4A9, AMBN, EFNA5, HSPB8, FGF7, ATXN3L, DCX,
C5AR1, CD40LG, NFKBIA, SYT1, NOS2, MEF2C, NME8, CXCL1, MS4A4E, ERBB2, ALDH1L1, HAO1, CHMP2B, TLR7, CD81, SOD2, TXNDC9, ANXA5, GPT2, CD86, ATG7, CAV1, LCAT, IL5, SPI1,
COMT, TIMP2, ADIPOQ, PTK2B, HBB, ADA2, GRIA4, CD63, KRAS, SUCO, CD1B, HLA-DRB1, ADA, CD1D, ABCG1, NPY, GSDMD, ORM2, CANX, IGF1R, SLC8B1, ULK1, MMP1, ORM1, DCN,
OGA, TG, KLKB1, KCNA3, SEMG1, DAAM2, HGF, CD1E, LGMN, ELANE, FGF8, FGF4, IL3, KDR, CTLA4, KCNJ10, SPON1, NEFH, RAB11A, GSR, VGF, FGF3, ATP7A, HSPD1, FGF9,
CST4, FGF20, VDAC1, BCL2L1, LPL, MAFB, XDH, FGF10, FGF17, CALB1, SYN2, ERN1, ACYP2, MAPK1, FGF16, HLA-G, SPPL2B, LOX, RBM20, FGF6, THSD7A, NPTX1, FGF22, FGF18, GLUL,
VIP, MYOCD, TAC1, PPARA, ANGPTL3, FGF5, ESR1, SLC2A3, TNFSF13B, CD22, CDKN2A, MAPK8, EGR1, THBD, NGFR, RBM8A, ARG1, FASLG, PPY, AVP, C1S, SMAD2, GRIA2, CEP290, IL22,
CSN2, CD1C, CD9, DSP, KL, AGTR1, CTSL, FLT1, PTX3, PIWIL4, ABCG2, FMNL3, CD28, SLC18A3, FOXP3, MCU, CETP, AIM2, FGG, CD27, CAMP, DNM1L, SYN3, CXCL2, PLAU,
PIWIL1, PSMB8, SALL1, FMNL2, MAPK14, SPPL2A, SRF, MAZ, DNAJB11, EIF2AK3, MAP1LC3B, RD3, MS4A4A, IRAK4, MERTK, RYR1, FAS, ITGB2, ATXN2, PMF1-BGLAP, FOXO3, MSR1, NOTCH1, CA1, VAMP2,
TNFSF11, CLDN1, ERVFRD-1, BGN, FGF13, ADRB2, DPP4, CHGA, CNTF, ITIH4, ERV3-1, NOX4, CRH, FABP3, LRTOMT, DES, COL7A1, SLC2A4, SLCO1C1, PPIF, CD74, TRPV1, RIPK1, CDH17, SMAD3,
DBN1, IL1RAP, NOS1, CD80, HSP90B1, PAX5, FCGR2B, C9, CALR, GLP1R, PON1, LAP3, ADAMTS13, VPS29, TGM2, RPS6KB1, FGF23, FOXO1, ABL1, DUOX1, GC, P2RX7, HSPE1, PMF1, OLIG2,
TREM1, SOX2, CUBN, PTPN13, CDH1, TMEM43, ACO1, NCF1, SRPX, CPEB1, GSAP, CELF1, PDGFB, MMP14, TYRP1, MYH6, NPTXR, XPO5, CCL11, TNFRSF21, PARP1, SFTPC, ATG12, BCL11A, NTF3,
IL6R, SSB, PTGDS, ANPEP, EEA1, BRAF, AHSG, PMP22, CR1, JAK1, CSN3, BCR, SERPINH1, TNFRSF11B, PAH, LPIN2, FCGR1A, UNC5C, ACTN2, CRYGD, CDC42, CLDN7, MCL1, CYP27A1, TUB,
NPHS1, PEPD, GOLPH3, TLR6, HDAC6, SIGMAR1, ZDHHC17, BBOX1, MAP1B, CCN2, MOG, ANXA1, FGFR3, DNTT, FCGRT, ADM, RHO, HCRT, POTEF, HLA-DRB5, TNFAIP3, TLR1, THBS1, CD59, MAP3K5,
FPR3, GPHN, TMPRSS2, DIS3, NPC1, SLC25A44, DAAM1, ENG, HM13, FLNA, ADCYAP1, CYP3A4, SERPINI1, SYNPO, FIS1, VPS26A, DNMT3A, CHIT1, CD55, IRAK1, IGF2, NRG1, FMNL1, OLR1, CA2,
ZDHHC2, APOH, TIMP3, RHBDL2, HPX, HOMER1, SNCG, OSM, GABARAPL1, APBB2, PIK3C2A, CSRP3, NID1, CR1L, PKM, EPHB2, MPZL1, GJB1, NRAS, ALLC, KEAP1, IL7, CFP, AGXT, SIRT3,
TNFRSF8, SYNJ1, GABARAPL2, C1R, CEACAM5, ITM2C, PDCD1, C1QC, IL15, COL18A1, TJP2, TGFB2, OCA2, NTN1, ADAM9, LYZL1, DNMT1, H3-5, HAVCR1, CFL1, FCGR2A, H3-3B, FHOD1, H3C13, CSTA,
BMP2, BCL6, HPRT1, H3-4, H3C12, CPE, SMOC1, SKP1, ATM, DDIT3, KRT19, CASP6, IRF7, HNRNPA1, CALB2, RETNLB, UBQLN2, TNFRSF1B, DSC2, OLFML3, DUOX2, FTH1, DPYSL2, CLPB, TRAF6,
DNM1, CEL, GHRL, IRF4, GAD1, TBP, CDH2, FNBP4, ANK1, IFITM3, DIAPH2, IL36R, DIAPH1, LYVE1, SLC18A2, TGFBR2, EAPP, NSD2, MTHFR, CRBN, CFB, FMN1, IRF3, IRF8, ITPR1,
IRS2, EP300, HGD, RB1CC1, ITGA2B, EPHA2, RPE65, ATXN1, CD46, FXN, PHGDH, SLC26A3, NKRF, ATP13A2, HNRNPA2B1, MMP12, SLC32A1, SLCO6A1, CTSA, LGALS7, LGALS7B, CBS, CR2, NLGN1, HSPA1B,
ANXA3, CCK, FBN1, ICA1L, MBL2, CAPN1, F11, DGCR8, BIRC5, ADAR, SCN9A, C5, CNP, APOM, IFIH1, ITK, PSMD5, SPN, TREML2, NR3C1, ITPR3, KITLG, JAG2, BCL2L11, KRIT1,
HSF1, KCNH2, TCHP, ESR2, TLR8, MGLL, ITGAL, UBA1, BLVRA, HFE, MDM2, NTS, VIM, PPIG, IKBKB, FCER1G, TFAM, GJA5, TRPA1, CD200R1, ITGB3, ABCC1, PRPF40A, CNR1, CEBPB,
AHR, SIRT2, TNFRSF10A, ANO5, RCAN1, TSG101, PDE5A, MMP24, CFL2, IL36RN, BRCA1, FAH, ATG16L1, SHH, FBL, PTPN1, LTA, DKK1, COL6A2, TET2, ALDH7A1, RAB3A, COL1A1, TEK, FLCN,
SLC6A2, ITGB1, TBK1, SP100, ALOX5, KLF4, EFEMP1, EZH2, F8, PRSS1, GNRH1, EIF2S1, GPR34, MMP7, GGA3, APPL1, PSMA7, CDKN1A, CACNA1A, TENT5C, PLA2G7, GAD2, MT1E, FBXO7, IDO1,
MAP1A, BGLAP, DDC, PROS1, P4HB, NGB, REL, IGFBP3, NPHS2, SCN1A, ACTA1, GPC1, NBR1, S100A9, NOX1, PTGS1, MGAM, STAB1, F2R, RELA, ZDHHC8, MEN1, CD7, HDAC1, PRKG1,
ACR, FAAH, RETN, INA, CD79B, ANGPT2, RO60, EXT1, MECP2, GP1BA, OXT, ACO2, OTC, ANGPT1, TIA1, TGFBR1, LRP1B, MYOC, ENO1, ELAVL1, GNS, PDGFRA, NCF2, ADNP, MUC1,
AGTR2, SHC1, COL1A2, SPARC, SMAD4, NQO1, PCNA, SREBF2, CARD14, HSPA9, MDK, RIPK3, PPIB, TET1, FMN2, CTSZ, DYSF, EEF1A1, MYB, GSG1L2, SMPD1, PRF1, FCN2, TRAF3, CASP5,
ALK, SELPLG, ZDHHC21, ATP2A2, ZDHHC5, APAF1, CALHM1, PCYOX1L, MFN1, MMP10, BMP4, FABP5, IFNAR1, ZDHHC11, PRKCA, SLAMF1, CGAS, ECM1, MAPK12, PAX6, CD52, SMAD9, DBH, TXNIP, CLDN11,
SI, DSC3, PF4, CAST, STX1B, EDNRA, AQP1, CASR, S100A6, SLC40A1, PSMA3, AMTN, CS, CREBBP, CMA1, FADD, GRIN1, TIE1, PRL, CXCR3, SOX10, PTN, NF1, CASP2, ECHDC3,
YWHAZ, HPSE, RRM2, ANXA2, TBL1X, GRB2, CSPG4, TMC6, CD2, KCNQ1, NPC2, GOT2, PTPN11, MAPK11, PDIA3, ADORA2A, DNAJB6, PFN1, NEUROD1, NFASC, RBFOX1, CNTN1, NEFM, SELL, LILRB2,
GABBR1, PRND, PKN1, TUBB3, PSMB9, CACNA1C, NID2, TCERG1, IL11, PITX2, KRT8, MAPK13, ATF4, CAV3, STXBP1, UBE3A, MEGF10, NUCLEOLIN, SLC11A2, IGF2R, CTSC, SPRN, TJP3, MS4A6E, H2BC21,
ACAN, ANK3, DAG1, VEGFC, PDIA4, GUSB, MAP2K1, CDKN1B, KCNJ2, FMR1, AZU1, RHEB, ENTPD1, PRSS3, PPP1R15A, NT5E, AOC2, YWHAG, DPP6, BCAN, SPTLC1, PSAP, RNMT, MLKL, CLDN3,
P2RY13, TGFA, CD207, TAB1, SOCS3, TGFB3, MMUT, SRGN, ENPEP, KRT10, AGO1, TFPI, IL1R2, PPP2CA, FOLR1, IKBKG, RUNX2, SH3TC2, SOCS1, POU5F1, CTSG, RIC8B, TNFRSF10B, EPRS1, CNTNAP2,
TYR, ACVRL1, PANX1, AOC3, CCL21, FLT3, ARF6, TCF3, CDK5R1, LGI1, PPID, YY1, MASP1, CXCL13, PHF6, IL33R, FAM222A, TERT, PLA2G4A, TSC2, PNMA3, DAPK1, TAPBP, CFD, COL3A1,
STMN1, PDPN, SPHK1, XPNPEP3, ATXN7, NR1H4, HTRA2, CALCOCO2, NTF4, WAS, FLOT1, PSPN, JPH2, PLEK, SPARCL1, WT1, NPR1, B3GAT1, MMP8, MAGEC1, CDK1, CKS1B, SIRPA, ABCC9, FKBP1A,
LACC1, TCAP, SOD3, NRXN2, HLA-A, XIAP, NPR3, PKN2, LDB3, GFRA1, KRT7, MET, ANK2, KAT5, GZMB, MIF, GDF2, MYPN, SLC6A4, L1CAM, ABCG4, ARC, CCM2, SCN10A, CLSTN1,
ROCK1, WBP4, ADRB1, F11R, SLC30A1, IFNGR1, LYN, SLC34A2, TPO, ZDHHC15, ATG3, LRP6, LRP4, PGK1, RNASE1, VCL, MYOT, VCAN, HRAS, TOMM20, AMPH, HLA-B, WDR1, SERPINE2, SERPINB1,
CXCL5, VAMP1, NR1I2, IL9, PGF, DHFR
